# very long-chain fatty acid-CoA ligase activity

Organism: Arabidopsis thaliana
Source: Gene Ontology annotations
Aspect: molecular function
Evidence codes: IDA direct assay

Catalysis of the reaction: a very long-chain fatty acid + ATP + CoA = a very long-chain fatty acyl-CoA + AMP + diphosphate. A very long-chain fatty acid has an aliphatic tail containing more than 22 carbons.

Genes annotated directly (2):
- LACS1 (AMP-dependent synthetase and ligase family protein): enables, IDA PMID:19392700
- LACS2 (long-chain acyl-CoA synthetase 2): enables, IDA PMID:19392700

Identifier: GO:0031957
Synonyms: very-long-chain fatty acid-CoA ligase activity; very-long-chain-fatty-acid-CoA ligase activity
Parent terms: is a fatty acid-CoA ligase activity
